Organism: Homo sapiens
Source: Alliance of Genome Resources disease annotations
Evidence codes: IAGP association of genotype and phenotype; IEA electronic annotation; IEP expression pattern

Associated genes (42):
- SFTPB (surfactant protein B): marker via orthology, IEA based on Sftpb (Rno)
- ELN (elastin): marker via orthology, IEA based on Eln (Rno)
- HTR2A (5-hydroxytryptamine receptor 2A): marker via orthology, IEA based on Htr2a (Rno)
- EP300 (EP300 lysine acetyltransferase): marker via orthology, IEA based on Ep300 (Rno)
- IGF1 (insulin like growth factor 1): marker via orthology, IEA based on Igf1 (Rno)
- SLIT3 (slit guidance ligand 3): marker via orthology, IEA based on Slit3 (Rno) | implicated via orthology, IEA based on Slit3 (Mmu)
- LCN2 (lipocalin 2): marker, IEP PMID:27592368 | marker via orthology, IEA based on Lcn2 (Rno)
- KIF7 (kinesin family member 7): implicated via orthology, IEA based on Kif7 (Mmu) | marker via orthology, IEA based on Kif7 (Rno)
- IGF2 (insulin like growth factor 2): marker via orthology, IEA based on Igf2 (Rno)
- SOD1 (superoxide dismutase 1): marker via orthology, IEA based on Sod1 (Rno)
- SFTPA2 (surfactant protein A2): marker via orthology, IEA based on Sftpa1 (Rno)
- SLIT2 (slit guidance ligand 2): marker via orthology, IEA based on Slit2 (Rno)
- AGTR2 (angiotensin II receptor type 2): implicated via orthology, IEA based on Agtr2 (Rno)
- PLS3 (plastin 3): implicated, IAGP | implicated via orthology, IEA based on Pls3 (Mmu)
- SOX7 (SRY-box transcription factor 7): implicated via orthology, IEA based on Sox7 (Mmu)
- NR2F2 (nuclear receptor subfamily 2 group F member 2): implicated via orthology, IEA based on Nr2f2 (Mmu)
- SLC6A4 (solute carrier family 6 member 4): marker via orthology, IEA based on Slc6a4 (Rno)
- SCNN1B (sodium channel epithelial 1 subunit beta): marker via orthology, IEA based on Scnn1b (Rno)
- GATA6 (GATA binding protein 6): marker via orthology, IEA based on Gata6 (Rno)
- NOS3 (nitric oxide synthase 3): marker via orthology, IEA based on Nos3 (Rno)
- FREM1 (FRAS1 related extracellular matrix 1): implicated via orthology, IEA based on Frem1 (Mmu) | marker via orthology, IEA based on Frem1 (Rno) | implicated, IAGP PMID:23221805
- SCNN1A (sodium channel epithelial 1 subunit alpha): marker via orthology, IEA based on Scnn1a (Rno)
- CBL (Cbl proto-oncogene): marker via orthology, IEA based on Cbl (Rno)
- ATP7A (ATPase copper transporting alpha): marker via orthology, IEA based on Atp7a (Rno)
- VEGFA (vascular endothelial growth factor A): marker via orthology, IEA based on Vegfa (Rno)
- ACE (angiotensin I converting enzyme): marker via orthology, IEA based on Ace (Rno)
- NDST1 (N-deacetylase and N-sulfotransferase 1): implicated via orthology, IEA based on Ndst1 (Mmu)
- SFTPA1 (surfactant protein A1): marker via orthology, IEA based on Sftpa1 (Rno)
- PDGFRA (platelet derived growth factor receptor alpha): implicated via orthology, IEA based on Pdgfra (Mmu)
- IGFBP3 (insulin like growth factor binding protein 3): marker via orthology, IEA based on Igfbp3 (Rno)
- BMP4 (bone morphogenetic protein 4): marker via orthology, IEA based on Bmp4 (Rno)
- GATA4 (GATA binding protein 4): implicated via orthology, IEA based on Gata4 (Mmu)
- LRP1 (LDL receptor related protein 1): implicated via orthology, IEA based on Lrp1 (Mmu)
- PTGIR (prostaglandin I2 receptor): marker via orthology, IEA based on Ptgir (Rno)
- TNF (tumor necrosis factor): marker via orthology, IEA based on Tnf (Rno)
- ALDH1A2 (aldehyde dehydrogenase 1 family member A2): implicated, IAGP
- IGFBP5 (insulin like growth factor binding protein 5): marker via orthology, IEA based on Igfbp5 (Rno)
- PTGER1 (prostaglandin E receptor 1): marker via orthology, IEA based on Ptger1 (Rno)
- WT1 (WT1 transcription factor): implicated via orthology, IEA based on Wt1 (Mmu)
- MYRF (myelin regulatory factor): implicated, IAGP PMID:30532227
- SOD2 (superoxide dismutase 2): marker via orthology, IEA based on Sod2 (Rno)
- ZFPM2 (zinc finger protein, FOG family member 2): implicated, IAGP | implicated via orthology, IEA based on Zfpm2 (Mmu)

Further genes annotated to more specific terms (1):
- LRP2 (LDL receptor related protein 2)

Disease: congenital diaphragmatic hernia
A diaphragm disease characterized by the lack of development of all or part of the diaphragm, which results in an abnormal opening that allows the stomach and intestines to move into the chest cavity and crowd the heart and lungs.
Identifier: DOID:3827
Synonyms: agenesis of hemidiaphragm; Bochdalek hernias; CDH; congenital diaphragmatic defect; congenital diaphragmatic defects; congenital diaphragmatic hernias
Parent terms: is a physical disorder; is a Congenital Abnormalities; is a Diaphragmatic Hernia
Child terms with annotated genes: Donnai-Barrow syndrome (1)
